Organism: Homo sapiens
Source: ChEA3 tissue library, pancreas
Content: genes co-expressed with the factor in samples of this tissue

Co-expressed genes (300):
MTCYBP3, NIFKP8, RP11-392A14.9, MTCO3P17, EP300, HMGN1P2, RP11-328C8.2, RP1-102E24.6, OLA1P1, KCNJ9, RP11-334A14.2, KB-1907C4.2, RP11-668G10.2, KCTD9P5, AP004289.2, MFSD1P1, PHF21A, MTATP6P17, RP11-548H18.2, ETV6, IQCN, RP5-1073F15.1, HIVEP1, COX6CP13, UQCRFS1P3,
RSL24D1P8, AC004893.10, ACR, PSMD10P1, MASP2, OR10D3, MTCO2P11, NPM1P30, NUTM2HP, ATXN7, IKZF4, RP11-571F15.2, PER2, TAC4, IDI2, RP11-775J23.2, NPM1P43, ASB15, RP11-359H3.4, RP11-511H9.3, RP11-17P16.2, USF3, HCG19P, TPM3P1, AC008074.1,
MTND5P2, MTRNR2L13, C1QTNF7, RP3-425C14.6, SPEN, MTCO2P17, MTND6P32, RFKP1, DNAJC19P1, MTND1P11, PPP3R2, CFAP99, RP11-382D8.3, NIPA2P1, KMT2C, RP11-710E1.1, RLIMP1, DNAJC19P4, MTND4LP22, RP11-62C3.8, RP11-82O19.2, RFX7, DNAJC19P5, ZNF571, MTND5P26,
RBBP6, MORF4L1P1, MTND2P2, MTND4P10, RP11-537I16.2, MTND4LP16, RP11-382A20.1, HNRNPA1P76, TRIM33, RP11-509P12.1, AC131056.6, RP1-298M8.1, REV3L, MTND6P18, RP11-927P21.12, TET2, OCLM, JMJD1C, MARK3P3, RP11-551G24.2, WDR19, RP11-428P16.2, TECTA, RPL7P35, TRPC7,
RP11-950K24.2, RP11-434C1.5, RP11-397P13.7, RP11-88H1.1, H2AZP4, POM121C, MTND3P17, KRT8P43, RP11-382B18.5, RP11-527L4.9, AP000860.2, AC012513.4, TULP2, RSL24D1P2, EIF4A1P8, TGM7, RP11-329J18.4, PABPC1P3, ODF1, MTRNR2L1, RPS2P41, RPL12P20, AC016772.4, DNM1P24, RP11-444E17.6,
AP000641.1, MTND4P14, RP11-359I18.1, OR7A3P, TAS2R15P, OR7E87P, AC062022.1, RP11-407N17.2, BRD7P4, TAS2R60, ZNF317P1, AMELX, CLUHP6, RP11-403E24.1, RP11-512N21.1, KLF8P1, XXBAC-B476C20.11, KRTAP2-5P, EEF1A1P39, RP11-697E2.6, WAC, LL0XNC01-177E8.2, DNAJC19P6, OR8B3, RP11-809N8.6,
GPR135, MTATP6P24, FTHL18P, RPL31P60, CTB-95B16.1, RP5-901A4.4, ALMS1, MCCD1P1, FCF1P4, SETD2, CLIP3, AC010731.6, RP5-859I17.3, PDC, HIGD1AP9, NEBL, RP5-937E21.1, RIMKLBP1, RP11-182I10.1, HNRNPA3P2, RP11-834C11.7, DHX9P1, BCL9P1, RP11-434C1.6, RP1-232L22__A.1,
SUMO2P8, LRRC37B, OR5B10P, OR56A4, OPALIN, RPS6P23, RPL36AP33, VN1R84P, CHIAP3, PPP1R10P1, MTATP6P19, SPRED3, ASH1L, RP3-406A7.5, ZNF655, CHD2, HMGB3P26, CTB-60E11.12, SNRPCP4, PCM1, KCNAB1, PDZK1P1, HIVEP2, DSCAM, ZC3H14,
PFN1P10, SOX5, RP11-399E6.2, AC013467.1, MTND5P14, SPATA31F2P, RP11-573M3.3, RP11-85D18.1, PSMD8P1, KANSL1, AP000687.1, ATP6V0A2, NUTM2E, AC006445.6, VN1R17P, MTND4LP3, RP11-697E2.10, RP11-159H10.4, OR8A3P, ZNF292, PXK, GJA10, CYCSP42, TIMM8BP1, CA10,
MTRF1LP1, FAM167A, BCOR, SNAI1P1, RP11-274B21.1, ZC3H6, RP11-265D19.6, GPATCH2L, CIR1P2, RP11-164N20.2, HPRT1P3, KCNJ10, RP11-45J1.1, CABS1, EIF4EBP2P3, BTBD18, RP11-289A15.1, RPS15AP9, CTD-2339M3.1, SMG1P1, AAK1, ZNF70P1, AC092641.2, MESTP2, TNP2,
MTRNR2L12, KCNJ13, SCAF4, TRPM6, MTCO3P2, HSPA8P19, EEF1B2P7, GATAD2B, PBOV1, PHKA1P1, AC018638.1, LHX4, ZNF442, HYDIN2, CEP68, OR5AU1, MAP1B, RP11-667K14.8, RP5-837J1.1, ZNF555, TBC1D3H, NPIPB4, LATS1, WFDC12, RP11-768G7.1,
RP11-1113C11.2, HNRNPA1P68, YLPM1, FAM194C, RP11-505K9.4, OR51B3P, RPL36AP48, AC098828.3, UBQLN1P1, RP11-136F16.2, AIG1P1, RICTOR, KMT2A, GJB7, RP11-332O19.2, HADHAP1, CTD-2228K2.2, VEZF1, NPM1P8, LCOR, RP11-655M14.4, CTC-422A18.2, BRAF, DAO, MAMLD1

Transcription factor: ZNF746 (zinc finger protein 746)
